Organism: Rattus norvegicus
Source: Gene Ontology annotations
Aspect: molecular function
Evidence codes: IEA electronic annotation; ISO sequence orthology; ISS sequence or structural similarity

Genes annotated directly (5):
- Abca1 (ATP binding cassette subfamily A member 1): enables, IEA; ISO
- Abca7 (ATP binding cassette subfamily A member 7): enables, ISO
- Abcb1a (ATP binding cassette subfamily B member 1A): enables, ISO
- Abcb1b (ATP-binding cassette, sub-family B member 1B): enables, ISS
- Abcg1 (ATP binding cassette subfamily G member 1): enables, ISO

Further genes annotated to more specific terms (11):
- Abca2 (ATP binding cassette subfamily A member 2)
- Abcb4 (ATP binding cassette subfamily B member 4)
- Atp10a (ATPase phospholipid transporting 10A (putative))
- Atp11a (ATPase phospholipid transporting 11A)
- Atp11b (ATPase phospholipid transporting 11B (putative))
- Atp11c (ATPase phospholipid transporting 11C)
- Atp8a1 (ATPase phospholipid transporting 8A1)
- Atp8b1 (ATPase phospholipid transporting 8B1)
- Atp8b2 (ATPase phospholipid transporting 8B2)
- Atp8b3 (ATPase phospholipid transporting 8B3)
- Rft1 (RFT1 glycolipid translocator homolog)

GO term: floppase activity
Catalysis of the movement of a lipid from the cytosolic to the exoplasmic leaflet of a membrane, using energy from the hydrolysis of ATP.
Identifier: GO:0140328
Synonyms: floppase activity (cytosolic to exoplasmic leaflet)
Parent terms: is a ATPase-coupled intramembrane lipid carrier activity
Child terms with annotated genes: glycolipid floppase activity (1); sphingolipid floppase activity (3); phosphatidylcholine floppase activity (9); phosphatidylserine floppase activity (8); phosphatidylethanolamine floppase activity (1)
